Muscular stiffness
Homo sapiens, DisGeNET, all sources

UMLS: C0221170
Class: Sign or Symptom

Score 0.1 to 0.3 (59):
CLCN1, SCN4A, CRYAB, LDHA, TPM3, ANO5, ACADL, ACADVL, ACTA1, ADAR, CACNA1S, CAV1, CPT2, DHCR24, FGFR1, FOS, GABRA3, GLRA1, GLRB, HINT1, KCNA1, KIF11, KRAS, MYO5A, NEB,
POLG, PPARG, PRKAR1B, RYR1, SLC2A1, STIM1, TK2, TNFRSF1A, TPM2, KAT6A, SLC6A5, MYOT, KMT2B, GPHN, KLHL41, RNASEH2A, AGPAT2, TREX1, SAMHD1, BSCL2, REEP2, INPP5K, IFIH1, SIL1, RNASEH2B,
PANK2, RNASEH2C, MYPN, ATAD1, ARX, CAVIN1, KBTBD13, KCNJ18, RNU4ATAC

Score below 0.1, mostly text-mined (33):
TTN, LMNA, ACHE, ACTB, ACTN3, ATP2A1, CLC, COL2A1, COL5A1, CTNNB1, CYBB, TOR1A, ESR1, FBLN2, GAD2, GBA1, MSTN, LBR, LIMS1, LOX, ROM1, SHH, VTN, GDF5, PDSS1,
WWTR1, DESI1, DYM, LMBR1, DRC2, LRRK2, SLC35G1, H19
